Organism: Homo sapiens
Source: GTRD 20.06
Method: at least one ChIP-seq meta-cluster of the factor in the promoter, -1000 to +100 bp from the transcription start site

Bound genes (4):
- ENSG00000249776
- LINC02015 (long independently transcribed non-coding RNA 2015)
- MPP7 (MAGUK p55 scaffold protein 7)
- CEP112 (centrosomal protein 112)

Factor: HDAC9 (histone deacetylase 9)
